Organism: Aspergillus nidulans FGSC A4
Source: Gene Ontology annotations
Aspect: molecular function
Evidence codes: IBA biological aspect of ancestor; IEA electronic annotation

Genes annotated directly (3):
- cpcB (guanine nucleotide-binding protein subunit beta): enables, IEA
- ANIA_05111 (putative zinc knuckle domain protein (Byr3)): enables, IBA
- gisB (putative zinc knuckle nucleic acid binding protein): enables, IBA

Further genes annotated to more specific terms (3):
ANIA_06228, ssdA, ANIA_07450

GO term: translation regulator activity
Any molecular function involved in the regulation of initiation, activation, perpetuation, repression or termination of polypeptide synthesis at the ribosome.
Identifier: GO:0045182
Parent terms: is a molecular_function
Child terms with annotated genes: translation activator activity (1); translation repressor activity (2)
